# dendrite

Organism: Homo sapiens
Source: Harmonizome dataset GO Cellular Component Annotations 2023
Set type: cellular component
Association: gene-cellular component associations from curated gene annotations
Measurement: association by literature curation

A neuron projection that has a short, tapering, often branched, morphology, receives and integrates signals from other neurons or from sensory stimuli, and conducts a nerve impulse towards the axon or the cell body. In most neurons, the impulse is conveyed from dendrites to axon via the cell body, but in some types of unipolar neuron, the impulse does not travel via the cell body. (Gene Ontology, GO_0030425)

Genes (271):
ABITRAM, ABL1, ACAD9, ADCY2, ADCY8, ADGRB1, ADORA1, ADORA3, AKAP5, ALS2, AMIGO1, ANK3, APEX1, APOD, APOE, ARHGAP44, ARHGEF15, ATCAY, ATP7A, ATXN10, AZIN2, BAG2, BIN1, BNIP3, BRINP2,
BRINP3, BSN, C4A, CALB1, CALB2, CAPN2, CCR2, CD2AP, CDK5, CDK5R1, CDKL5, CHRM1, CHRM2, CHRM3, CHRM4, CHRM5, CHRNA3, CHRNA4, CLU, CNIH3, CNIH4, CNTNAP2, COBL, COMT, CPEB3,
CPEB4, CPNE6, CPT1C, CRHBP, CRHR2, CRIPT, CYP46A1, DAGLA, DBN1, DHX36, DHX8, DIP2B, DLG4, DNER, DRD2, DRD4, DSCAM, DYRK1A, ELAVL4, ELFN1, EPHA10, EPHA3, EPHA4, EPHA5, EPHA6,
EPHA7, EPHA8, EPHB1, EPHB2, EPHB3, EPHB6, FARP1, FGF13, FMR1, FOXM1, FXR1, FXR2, FYN, FZD4, GABRA1, GABRA2, GABRA3, GABRA4, GABRA5, GABRA6, GABRE, GABRG1, GABRG2, GABRG3, GCHFR,
GIGYF2, GPER1, GPHN, GRIA1, GRIA2, GRIK3, GRIN1, GRM7, GSK3A, GSK3B, HCN1, HCN2, HCN3, HCN4, HDAC6, HIP1R, HOMER1, HOMER2, HOMER3, HRH2, HRH3, HRH4, HSPA8, HTR1A, HTR1B,
HTR1D, HTR1E, HTR1F, HTR2A, HTR2B, HTR2C, HTR4, HTR5A, HTR6, HTR7, HTT, IL1RAPL1, INPP5A, INSR, KCNA1, KCNA2, KCNB1, KCNB2, KCNC1, KCNC2, KCNC3, KCNC4, KCNE3, KIF1A, KIF1B,
KIF1C, KIF3B, KIRREL3, KLHL1, KNDC1, KPNA1, LAMP5, LRP2, LRP4, LRRK2, MAGEC2, MAGI2, MAP1A, MAP1B, MAP1S, MAP2, MAP6, MAPK8, MAPK8IP3, MAPT, MARK1, MARK2, MARK3, MARK4, MCRS1,
MLPH, MME, MTMR2, MYO1D, NCDN, NEURL1, NF1, NLGN1, NLGN4X, NPFF, NR1D1, NSG1, NSG2, NSMF, NTRK2, OPA1, OPRM1, P2RY1, PAK1, PDYN, PENK, PHAF1, PI4K2A, PLK2, PNOC,
PPP1R9A, PPP1R9B, PRKAA1, PRKAA2, PRKCG, PRNP, PRSS12, PTK2B, RAB17, RAB27A, RAB5A, RACK1, RBM3, RELN, RGS12, RGS14, RGS8, RIN3, RPL28, RPS6, RUFY3, SACS, SAMD14, SARM1, SCGN,
SEPTIN14, SEPTIN4, SGCE, SHANK1, SKOR1, SLC18A2, SLC1A1, SLC32A1, SLC4A10, SLC4A8, SLC5A7, SLC6A6, SLC8A1, SLC8A2, SLC8A3, SMO, SOD1, SORBS2, SPACDR, SPG11, SRCIN1, STAT1, STAU1, STRN, STRN3,
STRN4, SYAP1, SYT11, TENM2, THY1, TMEM185A, TMEM222, TMEM266, TRAK1, TRAK2, TRAPPC4, TRIM9, TUBB3, UHMK1, VSTM5, WFS1, ZC3H14, ZFYVE27, ZNF385A, ZNF804A, ZWINT

Link: http://amigo.geneontology.org/amigo/term/GO:0030425
